ZNF385B (Homo sapiens): relations recorded in MSigDB transcription factor motif sets

ZNF385B has its expression controlled by DBP; FOXD1; FOXF2; FOXO1; FOXO4; GATA1; GATA3; JUN; MEF2A; NR3C1; PAX8; POU1F1; POU2F1; POU3F1; POU3F2; POU6F1; RFX1; SOX5; SRY; STAT4; STAT5A; STAT6; TCF3; VSX1.